microRNA set: GGGGCAG
Species: Rattus norvegicus
Database: miEAA, miRBase Seed family mature

microRNAs (1):
- rno-miR-326-5p
